# Splenic macrophage, Undefined

Organism: Mus musculus
Source: CellMarker 2.0
Tissue: Undefined
Condition: normal

Marker genes (3):
- Vsig4 (V-set and immunoglobulin domain containing 4): experiment (PMID 33031383)
- Cd5l (CD5 antigen-like): experiment (PMID 33031383)
- Clec4f (C-type lectin domain family 4, member f): experiment (PMID 33031383)

Papers: Network analysis of transcriptomic diversity amongst resident tissue macrophages and dendritic cells in the mouse mononuclear phagocyte system. PLoS biology 2020 (PMID 33031383)
